Organism: Homo sapiens
Source: Harmonizome dataset CTD Gene-Disease Associations
Set type: disease
Association: gene-disease associations by manual literature curation
Measurement: association by literature curation

Genes (636):
LRP2 FADD ACTB COL11A2 IRX5 SLC26A4 FGF3 COL9A1 GJB3 GJB2 COL2A1 TNF IL6 CASP3 IL10 CAT VEGFA JUN IL1B CXCL8 NGF IFNG BCL2 CYP3A4 CCL2
BAX ABCC3 PTGS2 ABCB1 FAS FOS ALB DDIT3 TGFB1 SLC22A2 IL1A CDKN1A GADD45A ATF3 SLC22A7 VCAM1 NOS2 IL4 CYP1A1 NFKB1 HMOX1 CASP8 MAPK3 MPO BCL2L1
CD36 ABCC2 ICAM1 AKT1 ID2 CYP1A2 CD44 PCNA DUSP1 EGR1 SOD2 TIMP1 MAPK1 PPARG MYC CALCA ANXA1 GAD1 SRSF3 CASP9 BDNF PRLR CYP2C9 VIM CLU
CCND1 APP STAT3 ADAMTS1 CP LPL AR IGF1 CSNK1A1 ACKR3 REN SLC22A3 RAC1 NR3C1 SLC7A11 HSPA5 CCNB1 RB1 HNRNPAB BTG1 BAD IFRD1 PARP1 NRP1 HPGD
SLC22A1 XDH CTSB TFRC CTNNB1 DENND5A CTSL ALDH1A1 EDN1 SPP1 HSPA1A PRKCD POR GSTP1 PLCB1 BNIP3L AGT ACTA2 CAPN2 ATP2A2 NOS1 CDC25A CCL3 TP53 CCNA2
NOS3 PSME1 THBS1 INHBE PABPN1 GCLM COL1A1 CALD1 HADH CDK2 MT-CO1 IL12B APOC1 GSR UGT1A1 CALB1 SLC22A5 RELA HSF1 SERPINE1 PLAT S100A4 ABCC1 EIF4EBP1 ENPP2
POMC SLC31A2 NPPA FASLG IL2 TNNI3 CXCR4 XBP1 MCL1 AKR1C2 IL12A LEP INA CXCL2 SLC12A1 ANPEP F2R HMGB1 UCP2 SLC22A8 HMGCS2 PGD SSR3 SLC22A6 CYP2C8
CXCL10 KLF6 EGFR ALDH9A1 NFE2L1 SPARC BID CD74 ABCC4 EGF VWF IFI44 PRL PDIA4 HSPD1 CDK7 MAPK8 MMP9 PKM PABPC1 KCNMB4 ABCB11 GSTM1 TPM3 CYCS
CCNL1 HRK ID3 GPNMB CYP1B1 KRT7 PSMB10 GSTA3 GCLC CLDN1 SLC2A1 DCXR NFKBIA EEF1A1 CDKN2A CFLAR MMP1 SLC25A23 SRSF7 PPP4R3B CCN1 RRM2 PDK1 GPX1 SRXN1
SLC5A5 IL5 GDF15 TOP2A IER5 G6PD ACO2 PPP1R15A PA2G4 GAD2 EDNRB INSIG1 MGLL CORO1C BTG3 CCNG2 GSK3B TNS1 CAMK2D ATP1A1 CXCL1 NEFL GNB1 SNCA CRYAB
TCEA3 RFTN1 FGB F3 KLF4 ELOVL6 BHLHE40 CCND2 SERPING1 PLIN2 PCCB PPARA SP1 MGMT BTG2 SLC12A6 JDP2 ATF4 B2M ABCG2 FGA C3 DPYD KIF3A CREBRF
CD47 CDH1 TNFSF10 TAC1 AURKA NEDD4L SLC1A4 CDKN1B GOT1 GFPT1 SEC62 TIMP2 HNRNPA2B1 LHB MMP3 BCAT1 ATP7A NFATC4 PF4 ATF5 SLC16A1 CXCL12 TNFRSF10B YWHAE CTH
ALDH2 PTGS1 FDFT1 GFAP DHFR LHFPL6 SLC3A2 SLK LOX TGIF1 PRNP G6PC1 PFN1 NT5E IRF7 GLS TPMT PDGFRB FN1 CSF2 EIF3E AEBP2 HSPA9 SELL COL18A1
ACTR3 BMP7 FBN1 RPL5 GAS5 ANKRD13C GLUL CASP6 PRKCE EPCAM ATP5F1E PCOLCE CYFIP2 TCF3 PRKCB GSTT1 ITGB1 APAF1 VGF HPCAL1 FXYD5 PECAM1 EMP1 MAP3K1 CENPF
HERPUD1 PCK2 SKAP2 ATAD2 SOD1 HSPA8 TFAP2A BIN1 PMEPA1 SDS CCN2 CD9 SH3BGR FAM76B GADD45B NPPB ABCC5 IGFBP4 TMPO BCL2L11 NASP PPIB H6PD ASNS H2AX
IL18 RPL23 SYNE1 SLC25A5 EIF3B GSTT2 CDCA7 PLA1A IFI30 CCNB2 SAT1 GJA1 FGFR3 GRN CSAD NID1 ATP5MC1 TTC3 DAP BCAR3 NDUFAF4 NHSL1 FGF2 PMP22 S100B
VDAC1 MARCKS CDC42 NPY SRGN NIBAN1 EMP3 ARL6IP5 CYP2E1 HSD17B4 RBM17 BAK1 CEBPB KPNB1 ATP1B3 KYAT1 VDR FST PTGES BIRC5 CASP7 SLCO1B3 XIAP MYH7 LCP1
GBE1 ANP32A SELE AIF1L EIF4A1 GAS1 IRF9 ATP6V1A NUPR1 ODC1 DHCR24 SERPINB2 MMP13 MMP2 MDM2 UMPS TTR TPD52L1 CAMK4 CROT ZFP36L2 CHFR GHR PLCL1 SLC6A20
ERBB2 CDH11 RACK1 CFI TNFAIP8 TRIB3 CDK4 LCN2 IGFBP1 TH OGT CPSF6 SLC25A24 NTRK2 HSPB1 TRAF2 NQO2 TCF19 CREM AKR7A3 SLC1A2 UGT1A6 TSC22D3 LAMP2 CAV1
UBA2 BUB3 RAB10 METRN PCDH18 NAT1 TUBB BARD1 PDGFRA IGF1R ITPR1 PTGR1 NQO1 SNRPA1 SBNO1 ACIN1 WARS1 GNG2 ITGB5 UBE2C RPS6KA6 UGT2B17 NCOA3 LMNA MX1
UBE2I SLC40A1 DIO2 KLHL7 SIVA1 FAABTP GNAI2 PSMB9 AIFM1 GSTA2 TNFSF9 C1QA CSNK2A1 INSIG2 BACE1 SLC7A1 ADD3 IRGM SEPTIN4 TSC22D1 STAT6 GSTZ1 SLC25A4 MAP2K4 GAMT
TK1 FLT1 CASP4 TAGLN MFGE8 PTMA PPP2CA NFAT5 SLC22A4 TACC3 SYNCRIP MARS1 RNASET2 CLK4 SAMHD1 HNRNPF CASP12 F2 MXD1 OAT GSTA4 TYMS TPM4 ARRDC3 CIDEB
TNRC6A AQP11 AK4 SLC44A1 SLPI CEBPA ECHS1 S100A11 GUCY1A1 MT1A ATP5F1C FSIP1 GPM6B NMI PAFAH1B3 RBM24 CCAR1 PRDX2 WDR26 ABAT NFIB MT2A IGFBP5 SLCO2B1 MDH1
CEACAM1 BPTF MEF2D DMGDH ECI1 CES2 LDLR ETS2 LAMC2 DUT RPS6 NDUFB2 FXYD1 NPAS2 IFI44L MFN1 YWHAZ WNT4 VCL PRKCA SYT1 MAN2A1 LPP TGFBR2 CALR
CDK1 FGF1 BNIP3 RPSA PPP3CA SLC31A1 PROM1 TAP1 FSHB TRIM63 PLA2G4A PICALM MAPKAPK3 CBFB H2BC4 ACVR1C NDUFA3 OSBPL1A HEXA RPP21 MAP2K1 PPP4R2 SPTBN1 NPTXR CA2
TYMP PRC1 ISG15 STXBP1 MAPK7 RCN1 SARS1 NDUFA5 ZBTB10 ABCA5 RGS10

Gene list: Hearing Loss, Sensorineural
Link: http://ctdbase.org/detail.go?type=disease&acc=MESH:D006319
